GO term: phospholipid binding
Species: Candida dubliniensis CD36
Database: Gene Ontology annotations
Description: Binding to a phospholipid, a class of lipids containing phosphoric acid as a mono- or diester.
Identifier: GO:0005543
Parent terms: is a lipid binding
Child terms with annotated genes: phosphatidylserine binding (1); 1-phosphatidylinositol binding (1); phosphatidic acid binding (1); phosphatidylglycerol binding (1); phosphatidylinositol phosphate binding (4)
Aspect: molecular function
Evidence codes: IEA electronic annotation

Genes annotated directly: enables, IEA (4):
- CD36_40640 (uncharacterized protein)
- CD36_45670 (uncharacterized protein)
- MSS4 (1-phosphatidylinositol-4-phosphate 5-kinase)
- SLA2 (Sla2p)

Further genes annotated to more specific terms (5):
- CD36_73140 (Arf family guanine nucleotide exchange factor)
- PTH1 (putative phosphatidate cytidylyltransferase)
- CD36_00870 (uncharacterized protein)
- CD36_16250 (epsin)
- VPS36 (ESCRT-II subunit protein)
